Organism: Mus musculus
Source: DoRothEA, low-confidence levels D and E
Confidence scale: A (highest, curated) to E (lowest, predicted from motifs or co-expression)

Confidence E, positive mode of regulation (749):
Gmeb1, Slc35f3, Rpp38, Llph, Cstf1, Rbm22, Ddx11, Cwc22, Eaf1, Far1, Bud13, Tfr2, Ccnj, Zfp507, Tlr9, Ppil2, Cdk13, Airim, Supt5, Capn6, Ppp1r12a, Lgals2, Cybb, Rfpl4b, Bms1,
Casp8ap2, Dido1, Dop1a, Vnn1, Klhl36, D3Ertd751e, Areg, Mylk, Ankle2, Actr5, Nop56, Cdc42bpg, Gas6, Sart3, Nop9, Specc1, Zfp78, Cped1, Marchf5, Smco3, Mterf2, Dcaf8l, Maml1, Safb, Rln1,
Rmp64, Eif2b1, Mrpl49, Bdh1, Rpgrip1l, Scn2a, Vcpip1, Rnf41, Snapc1l, Tgs1, Lhfp, Noazfp, AU040320, Ciao1, Ppfibp1, Bfsp2, Tep1, Cp, Med1, Mnmip1, Psapl1, Yod1, Mettl14, Fam222b, Snip1,
Atp6v0a1, Zfp7, Pcdhac2, Zfp629, Ccnl1, Rbak, Smoc2, Evc2, Supt16, Pdpn, Tex10, Zscan29, Gpatch3, Tfcp2, Vsig2, Zfp691, Or2w1, Sh3rf2, Or2w1b, Ripk1, Spdye4b, Alkbh8, Rps25, Ddx23, Pbx1,
Kcnj5, Ggnbp2, Gemin4, Mettl8, Phrf1, Scaf4, Cry2, Prkcd, Srcap, Nf1, Gpn2, Med26, Gpr62, Acta1, Sla, Eif3i, Mms19, Lrrk2, Esco1, Utp25, Nucks1, Agtr1b, Kansl2, Med17, Fgfbp1,
Rnf4, Ddx31, Zfp398, Cog2, Ppp4r3a, Tktl2, Rnf19a, Usp46, Zfp459, Gapvd1, Nol6, Ctdp1, Nup98, Ms4a13, Fam32a, Amer1, Zbtb24, Tes3-ps, Dennd5a, Cep41, Ncoa5, Hnrnpf, Zfp764, Polr2b, Rae1,
Cyp4v3, Ythdf2, Ubap2l, Zfp574, Larp4b, Zfp12, Robo1, Prxl2a, Cggbp1, Ap4b1, Trp63, Esrrb, Myh14, Ip6k1, Sco1, Nom1, St3gal3, Cand2, Igf1, Grtp1, Serpine1, Ankrd13a, Ranbp6, Phf20l1, Crispld1,
Klrk1, Zfp94, Ttf1, Atp11b, Tead1, Prpf4b, Chrdl1, Adam23, Rgn, Col28a1, Cherp, Gon4l, Nup62, Lyst, Csf1, Gsn, Cadm2, Begain, Trip12, Prdm2, Rprd1b, Sp1, Mical3, Art4, Cxcr1,
Ranbp17, Paxip1, Sema3e, Mb21d2, Ankrd49, Nup50, Gcn1, Socs4, Plekha5, Pole2, Plagl2, Zfy1, Xrra1, Exoc8, Ch25h, Samd4, Spata13, Dazap2, Zfp335, Ptprg, Seh1l, Pogk, Ccser2, R3hcc1l, Cnot11,
Cnrip1, Abr, Csnk2a2, Cpsf7, Chd4, Wdr53, Mcm3ap, C6, Zfp729b, Spag8, Dnah17, Polr2d, Tpr, Klhl18, Opa3, Spaca1, Trim10, Nsun2, Arhgef7, Wdr55, Dpysl2, Rcan2, Akap10, Actr8, Tacc1,
Msl2, Supv3l1, Clp1, Smg7, Rbbp6, Snw1, Dnmt1, Trim26, Camsap1, Pi4kb, Zfp712, Fam193a, Bfar, Tac2, 2200002D01Rik, Aldoart1, Taf1, Amph, Wdr1, Maea, Ctnnal1, Dcun1d1, Zc3h18, Mast4, Il19,
Faf2, Zscan25, Oser1, Dedd, Ca13, Xrn2, Tgfbrap1, Isx, Trim66, Dhx30, Scn7a, Acad9, Wdr81, Akap8, Stra6, Zfp830, Greb1l, Zfp369, Dnajc16, Ewsr1, Zfp740, Ccdc68, Psen1, Dhx33, Zbtb43,
Aimp1, Ugt1a2, Arhgap44, Purb, Acbd3, Taf8, Polk, Mphosph10, Arel1, Nup85, Zbtb39, Gpr34, Slamf7, Kpna6, Trmt5, Ptprc, Knstrn, Uspl1, Rac2, Nup93, Dlc1, Prpf40a, Atg16l1, Bag5, Syn3,
Mecom, Edrf1, Zfp212, Ceacam1, Tmem204, Tbp, Pank2, Qtrt2, Large1, Isg20l2, Mff, Tstd2, Rundc3b, Imp4, Fsbp, Zfp473, Hmgcll1, Qrich1, Raf1, Lrrk1, Ubn1, Tcn2, Ddx19a, Ddx28, Prr15,
Zfp800, Cep19, Trak1, Twnk, Nsmaf, Eif3b, Brwd3, H2bw2, Neto2, Gtf3c4, Svip, Tada2b, Fbxo28, Rab35, Magi2, Mbnl1, Ect2l, Cnot3, Serpinb8, Bltp1, Slu7, Avl9, Arid1b, Ddx20, Daxx,
Amz1, Cdh19, Vps39, Utp23, Zdhhc7, Nfx1, Kat7, Ubiad1, Crkl, Sltm, Trim13, Glmn, Exosc10, Tfip11, Wdr33, Pcp4l1, Wdr74, Myef2, Prpf4, Mis12, Kdm5a, Ercc3, Or6n1, Mgst1, Asb7,
Dusp12, Eloa, Upf1, Med15, Mbd1, Krtap5-2, Exosc2, Nup214, Sema6a, Gcc1, Ceacam2, Zkscan14, Mapkapk5, Rbm11, Slc52a3, Larp6, Nmur2, Znfx1, Dcp1a, Mcph1, Padi1, Snx2, Zfp263, Abhd10, Epb41l2,
Tasor2, Arl5a, Zbtb35, Nup205, Ythdf1, Zscan12, Map3k19, Sypl1, Elac2, Chrna1, Slc5a4a, Brd4, Tafa1, Ssrp1, Gosr1, Irf2bpl, Rpp14, Rbm17, Asb10, Sprr4, Snx30, Slc16a7, Ptcd1, Lrrc18, Glb1l2,
Brap, Zfp748, Wscd1, Trp53bp2, Kdm2a, Zfp746, Hibch, Wtap, Ttr, Shh, Utp3, Plb1, Pmfbp1, Lurap1l, Aldoart2, Alox5ap, Fcgr3, Dhx8, Rgs12, Nr2c2ap, Setdb1, Tlr1, Etaa1, Fam131a, Nsun4,
Nr1i3, Sik3, Cplane1, Lhx8, Atxn1l, Rmp24, Dock8, Tfam, Vps26c, 3110001I22Rik, Ice1, Tnnt3, Zfp128, Rnf216, Rnf212b, Dnajc2, Slc25a28, Ccdc174, Bnc1, Zfp560, Rubcnl, Trappc4, Hspa14, Plekhm1, Zfp105,
Rpn2, Aar2, Zfp324, Ap1g1, Ccnt1, Proser1, Zfp654, Klhl29, E2f6, Cdk2ap1, Pphln1, Trpv6, Zfp110, Slc24a4, Senp1, Brpf1, Abraxas1, Nmt1, Zfp759, Rpl21, Lsm8, Coil, Rhbdd3, Phactr3, Ssh1,
Nol9, Trim16, Ist1, Mgat3, Zfp764l1, Col4a6, Ceacam10, Rpl24, Krtap3-2, Rpl19, Ptpn1, Adamts6, Htr2b, Dym, Chd8, Ppm1b, Elavl2, Eif1ad, Gpat4, Elk1, Dclre1c, Ngdn, Dis3, Surf6, Nkapd1,
R3hdml, Champ1, Aif1, Slc5a9, Prnd, Il20ra, M6pr, Abt1, Il17rd, Slc10a7, C8a, Whamm, Ccrl2, Ccr5, Carhsp1, Lmo4, Trmt6, Adnp, Mllt1, Polr3c, Strn4, Il5ra, Spata31g1, Mepce, Alkbh1,
Tmtc4, Brd1, Rsrc2, Slc26a9, Ms4a4a, Eif2b5, Tent4a, Arih2, Dnase2b, Dpp9, Cbll1, Mon1b, Syt16, Kdm1a, Nol8, Fbxo17, Heatr3, Brd2, Rapgef1, Gtf3c2, Afp, Lep, Dmkn, Cwc25, Cbfb,
Cxxc5, Zfp865, Klhl7, Slc13a5, N4bp2l2, Ikbkb, Itfg2, Qser1, Ugt1a5, Dcaf7, Tacc2, Lrrc31, Aldoa, Arhgap39, Pde4d, Ptpn3, Srsf4, Zfp551, Lins1, Igf1r, Srebf1, Ltv1, Ergic1, Terf2, Ube2z,
Fbxo38, Ino80, Nono, Vgll4, Ralgapa2, Prn, Zfp646, Myoc, Zfp458, Usp42, Ilf3, Rbm26, Il17ra, Dbndd2, Kdm3b, Crcp, G3bp1, Rnmt, Sin3a, Ntng2, Pom121, Dhx38, Il2, Mecp2, Senp3,
Nudt14, Zfp65, Zfy2, Fbh1, Apobec4, Plcg1, Snapc1, Mtpap, Samd9l, Ncor1, Git2, Atxn3, Loxl2, Spdye4a, Rbm15b, Agtr1a, Krtap3-3, Prcc, Tyw2, Yy1, Dcaf1, Emg1, Jakmip2, Fbxo15, Ehmt1,
Wdr82, BC035947, Hdac9, Zfp36l1, Ddx19b, Or2l5, Kif2c, Ammecr1l, Abraxas2, Polr1b, Zscan21, Trim28, Nlgn1, Dock5, Best1, Pdlim3, Epas1, Fcgr2b, Stat4, H4f16, Nup50l, Zfp384, Nol11, Nop14, Acsm1,
Mief1, Sap130, Cyp26a1, Palb2, Mapk10, Tlx1, Toe1, Smcr8, Prdm4, Cstf2t, Ncoa4, Brix1, Edc4, Zfp518a, Khsrp, Rexo1, Skic8, Tmprss2, Zfp729a, Myo5b, Tmem87a, Pak4, Utp6, Zmpste24, Usp7,
Elavl1, Depdc1a, Sprtn, Nudt18, Kcnj12, Arhgap17, Dclre1b, Actrt1, Osbpl6, Zfp276, Ap3m2, Adamts3, Pes1, Zfp202, Gmeb2, Kat5, Prex2, Urb2, Rrp1b, Gpatch8, Ube2t, 4921524J17Rik, Nfat5, Abcf1

Transcription factor: Zfp317 (zinc finger protein 317)
